Disease: Clear cell sarcoma of kidney
Species: Homo sapiens
Database: DisGeNET, all sources
UMLS: C0334488
Class: Neoplastic Process

Score 0.3 or more (6):
- BCOR (BCL6 corepressor)
- YWHAE (tyrosine 3-monooxygenase/tryptophan 5-monooxygenase activation protein epsilon)
- NUTM2B (NUT family member 2B)
- TERT (telomerase reverse transcriptase)
- IRX2 (iroquois homeobox 2)
- NUTM2E (NUT family member 2E)

Score below 0.1, mostly text-mined (25):
CCND1, TP53, EGFR, CCNB3, IGF2, NGFR, TCF21, CDKN1A, EZH2, FOXD1, KIT, MDM2, CITED1, PAX2, ABCB1, SNRPN, THBS1, WT1, PAX8, TBC1D9, SATB2, MAML3, SLC12A9, OSR1, TARID
